BRD4 (bromodomain containing 4) (part 6 of 18)
Homo sapiens, GTRD 20.06

Method: at least one ChIP-seq meta-cluster of the factor in the promoter, -1000 to +100 bp from the transcription start site

Bound genes, continued:
ENSG00000259593, TAS2R12P, ENSG00000266227, FAM78A, SDF4, RNU6-417P, ENSG00000283141, ENSG00000269095, NELFCD, ENSG00000248861, ENSG00000273129, SQSTM1P1, ZFPM2, ENSG00000268723, ENSG00000228848, AL441943.1, LRRC1-DT, DYM, AC068789.1, LINC01490, VDAC3, RNA5SP112, AC127502.2, ITGB4, DEFB123,
FARP1-AS1, ENSG00000225808, RPL17P3, TBC1D28, LINC02325, TRAJ5, CUL9, GOLGA7B, ZNF580, LINC02181, LSM4, CDCP2, ENSG00000280359, MAP3K5-AS1, TLE6, GRM1, RPS27AP18, KLHL29, ENSG00000262703, ENSG00000123009, MOGAT3, ATF4, CTC1, SNORA5A, ENSG00000247853,
MIR4635, NR2C1, MAGI2-AS3, LINC02789, ENSG00000252204, PHOX2A, CYP27B1, CNBD1, ENSG00000235454, ENSG00000271443, RPS4XP7, PPP1R14B, ENSG00000269243, MIR670, AC243773.1, PLPP1, ENSG00000251334, NSUN4, AC003685.1, MIR378H, KEAP1, LINC02561, ASGR2, ENSG00000267179, AL359745.1,
LRIF1, ETV1, PDS5A, HRH1, ZDHHC5, ENSG00000200379, TRPC4AP, C2CD4C, ENSG00000235415, P4HTM, RPL23AP1, PPP1R13B-DT, ENSG00000280157, AC012157.2, ATP6AP1, RUVBL1, LOC100131425, ENSG00000229386, ZNF264, PLTP, GNGT2, LINC00862, FAM225B, ARL3, ENSG00000270992,
CYP2U1-AS1, ENSG00000229221, ASIC2, ENSG00000277269, AC004241.4, AC097461.1, AKR1C2, SFTPA2, LOC102467226, ENSG00000283495, RN7SL394P, LOC105373845, EVI2A, ACTE1P, LINC00391, ENSG00000254067, LINC00871, GRK1, RNU6-745P, AL157937.1, CSH1, TMEM26-AS1, PLSCR3, ANKRD42-DT, AC138904.3,
LOC105375448, RNU6-213P, OAS3, SYDE1, EPS8, LINC01465, ENSG00000226557, ENSG00000248227, U95743.1, XPNPEP1, ENSG00000215811, AC104985.2, ATRX, ENSG00000232675, ENSG00000279515, MIR4638, LOC100421868, AC130343.2, ENSG00000243832, SERINC2, KRTAP20-4, SP7, ESYT2, CLDN5, MKNK1,
HIC2, LYPD5, ZFP90, ITPRID1, DKK3, SCARNA9, HDGF, TRIM34, RBL1, Z69666.1, RNA5SP165, GJD3, ENSG00000272554, RNA5SP123, ZNF721, ENSG00000230525, CDK6, EPS8L3, HSP90B1, TCAM1P, DNMT1, ENSG00000236860, ENSG00000214975, NDUFS3, ATG4B,
TARS3, RNU6-535P, RHOF, OR56B1, AC025465.1, AC005544.1, ENSG00000248286, ASB7, PHACTR2, SMIM43, ABCA13, NLRP5, ATP6V1C2, ENSG00000130201, ZNF488, LIN7A, OR5G5P, NLRP2, GIMAP8, SLC17A2, LINC00607, AC109479.3, SNORD3D, OTOS, LOC124902596,
LOC105374769, VGLL3, ENSG00000273586, AC027702.1, ENSG00000235088, TMEM181, GTPBP3, LRRC37A3, LOC122455340, AL445430.2, ISOC1, WDR5B, CELF2-AS2, AC094105.1, ENSG00000260338, MIR103A1, CKLF-CMTM1, LOC105370969, DAPP1, CD28, ENSG00000251484, ENSG00000254331, MIR6851, PPCDC, AL121988.1,
SF3A2P1, AP000439.3, MMS19, SYT15B, AL132765.2, AL354892.1, ENSG00000278380, CYFIP1, CPEB2, FAM228A, MORF4L2, ENSG00000232503, ARSD-AS1, LINC00671, FGF9, TBC1D9B, CFI, ENSG00000226440, LOC124900284, TMEM98, LOC124901221, TMEM40, LINC00868, ENSG00000235785, SAXO6,
BEGAIN, ENSG00000268870, MIR6809, RN7SL578P, RDXP1, LOC100419928, GABARAPL2, ENSG00000254853, ENSG00000229213, AC139718.2, MTHFD1LP1, RN7SL197P, NDC80, KRTAP4-9, RPLP1P13, WNT5A, AC006116.10, MSMP, GALE, IRF2-DT, ZMAT1, ENSG00000235689, LINC03227, RNU6-672P, HES4,
ENSG00000224602, ENSG00000257878, REV1, SGTA, ENSG00000235888, ENSG00000232783, ENSG00000236333, ENSG00000254367, ENSG00000235672, CFAP126, FBXO8, SRSF6, ENSG00000252719, ENSG00000174403, GUCD1, PSMD14-DT, IGHJ3, MTND2P33, BEND3, ENSG00000259709, NBPF8, COX19, CLEC3B, RPL35P10, RPL36,
RNU6ATAC34P, DNASE1, HOXA4, ENSG00000214888, RNU5E-10P, ENSG00000258072, AC239803.1, IFT57, ENSG00000266190, AL356859.1, OR5M1, AC078905.1, ENSG00000257905, AL139420.2, PRR13, ENSG00000262316, AFF1, AC131212.1, DUX4L16, CLDN12, HNRNPK, ENSG00000242152, MBTD1, ENSG00000271216, ENSG00000240132,
GJA3, SNORD3G, AL512791.1, AC009055.2, AC104779.1, ENSG00000248138, DDX5P1, GOLGA4, AL121992.2, MIR4487, LINC01307, FMNL1, PSTPIP1, MIR6795, AL049646.1, LINC01215, ZBTB9, AC009054.1, RNA5SP199, COX5BP2, ENSG00000232174, RN7SKP58, ENSG00000237861, MTND3P13, AC064836.3,
HBP1, TMEM9, TMEM132D-AS2, ENSG00000268465, AKAP4, MZB1, ZNF826P, ENSG00000258578, ENSG00000176043, AL162171.1, LOC124902752, LDLRAD3, PINK1-AS, ENSG00000248651, DUSP1, FAM87A, PGCKA1, BGLAP, KC877982.1, SELENOOLP, CPLX1, RPL21P78, ZNF711, ALDH7A1, GPR171,
KIAA0319L, NAB2, ANKMY1, SNHG19, RNU6-348P, NBPF26, ENSG00000279660, PAQR8, DRG1P2, ZNF662, AP1B1P1, AP002892.2, CSNK1G2-AS1, SLC14A1, VPS28, IGHD3-9, ENSG00000277715, BNIP3, RNU4-38P, TMEM267, AC093010.2, AC069503.1, FAM181A, GK3, AL359915.1,
LINC00642, RNU4ATAC4P, FAM181B, ENSG00000227397, ARPC1B, ENSG00000226004, KRTAP2-4, ENSG00000264920, MTCO1P21, SPATA2L, UQCC3, ENSG00000258125, PNO1, MRE11, NFATC2, ENSG00000213300, SALL4P4, ENSG00000231856, IGHVIII-2-1, OR5T2, RN7SKP70, ENSG00000280178, ENSG00000235369, AC025822.2, RPL21P4,
SAA2-SAA4, AC092757.3, CFAP20, UPK3B, ENSG00000279259, TCOF1, SLC13A5, TRPC1, ENSG00000279812, RAD51AP2, AP001628.1, MIR4306, MIR3124, B3GAT3, MIR6835, WARS2-AS1, GRIK1-AS3, MARCHF1, CCL17, ENSG00000272146, UBL5P4, AC079354.2, ELF3, ENSG00000213673, POLG-DT,
ENSG00000268983, TMEM42, LINC03057, ENSG00000259591, BTN2A1, ENSG00000262870, SLC26A6, CD79A, AL138760.1, AC125611.3, ZFYVE19, CRYGEP, STARD13-AS, TPCN1, RASA3, RELN, AC027271.1, ENSG00000233197, TRIP4, C1QC, CBLB, FAM120C, RPL36P6, DECR1, ENSG00000255174,
ENSG00000225690, GPR173, OR4G3P, GOT1-DT, PTF1A, RNU6-818P, MRPL57, MAB21L1, GAL3ST4, RPL21P75, LOC124900429, LOC124900353, RN7SL266P, AC018755.1, RNY1P15, SLFN5, SPDYA, PRIM1, PMS1, AC243547.2, LOC124905065, RNY1P10, RNF11, MIR626, CD81,
RPSAP2, TBX6, AL928921.1, TDRD1, ENSG00000254518, AL157414.2, ZDHHC8, AC114401.1, CLEC4M, SPIC, MIR3193, TNNC1, MLYCD, IFT22, LINC01634, EPHA4, ENSG00000226355, ENSG00000278531, AL591742.2, SRC, AL035427.1, ENSG00000168852, SNORA70B, CDC20-DT, RBFA,
TNK2, MIR200C, ANKZF1, TMEM198, LOC643014, ENSG00000280850, TRBV7-5, SNORD3P1, LRIG2-DT, ATMIN, MON2-AS1, ENSG00000281608, TRNT1, ENSG00000227068, AL023693.1, SPEF1, AP005901.2, AC104564.3, S100A4, ENSG00000253874, RNU6-856P, ENSG00000228291, ENSG00000255452, CGNL1, CMTM6,
CCNL1, OR13C6P, ENSG00000258477, LINC00681, AC026401.1, GLIDR, CEP70, ENSG00000228261, ENSG00000226701, ENSG00000232549, C2orf69P4, CIB1, GPI, ENSG00000267371, AKAP14, MCCC1, AC026414.1, ENSG00000264148, ACOX1, LINC02733, ENSG00000254363, RPL36AP46, RN7SL65P, NR2F2-AS1, LHCGR,
AKAP1, E2F5, AC107068.1, ENSG00000258656, RN7SL606P, PFAS, OR10J6P, CSPP1, CA11, ENSG00000255530, SIGLEC7, IGHV3-22, AC099811.1, ENSG00000239809, COBL, ENSG00000277916, IGHJ3P, ZNF251, AL121655.1, ASXL1, GABRA6-AS1, IMP3P2, PRMT6, PLA2G6, OR9A1P,
LOC107985535, RPS8, ENSG00000228393, ENSG00000280251, YIPF1, MRPS7, AL133396.2, QRSL1P1, A2ML1, HYLS1, NDUFAF4, ZYX, KY, POU4F2, BCL9L, DYNC2H1, GZMA, ENSG00000225055, MIR6134, AL121890.5, ENSG00000235347, MIR107, ENSG00000241627, SNORA20, SLC5A6,
ENSG00000258934, SPOUT1, GNPDA2, BZW2, ADORA2A, ACADSB, SEC14L1, PHIP, ENSG00000243287, REPIN1-AS1, ENSG00000240974, ARSB, ENSG00000223565, TGIF2-RAB5IF, AC244453.1, PTCHD4, RNU6-642P, AC123912.2, LOC124900246, DAP, ENSG00000236666, STC1, SPNS3, CHEK2P2, TNFRSF11A,
DNAJB5-DT, ENSG00000224911, CHN1, NAA50, ENSG00000282890, ADH5, AC024614.2, ZNF121, SNRPN, BEAN1-AS1, SMN2, ENSG00000273189, OR51B8P, AC122129.2, ZNRF3-AS1, ENSG00000226148, ENSG00000255400, MIR602, RIPPLY1, LINC01605, AGPS-DT, MTATP8P2, AL160408.2, CENPB, MIR5693,
ENSG00000229661, OR4C46, ENSG00000259273, MIR376A1, RNA5SP122, TRMT10C, AL021391.1, ADGRE1, ENSG00000213885, MT1JP, LINS1, ZNF169, ENSG00000267699, ENSG00000259340, TNFRSF12A, UBE2V1, ENSG00000250387, FAM219B, H3P33, OPLAH, RERGL, GALNT9, RNU6-1027P, MIR1915, ENSG00000272305,
AC107220.1, CINP, OVCH1, ENSG00000263020, LETM2, BATF2, MSI1, KASH5, AC010319.4, GPR107, BTF3L4, ENSG00000271949, FAM86B1, AC064853.1, GPAA1, TRBJ2-5, AC018693.1, STARD5, AC011518.1, AL357673.2, CEBPB, AL008723.1, MIR217, ENSG00000258706, IL17RA,
ENSG00000258010, ENSG00000227722, PIN4, RNA5SP60, NAALADL2, LMO7-AS1, ENSG00000228027, PPFIA1, KIF26A, GPR176, MYMX, ENSG00000255257, LINC01671, ENSG00000269547, SRRD, LINC01501, ENSG00000253633, OR6P1, KDELR1, WWTR1, TMEM106C, CCDC8, CSAG1, SNORD14, C16orf95,
PYROXD2, TSPAN33, NOLC1P1, OTUD7B, ENSG00000225478, ENSG00000225935, ENSG00000229365, RWDD3-DT, SH3RF1, ENSG00000237552, RNVU1-4, TMEM116, MTND2P27, DNAJC22, PRKAR2A, AL158211.2, MIR378F, MIR3913-1, SCARNA2, CACNA2D4, AC027449.1, AC116634.1, RNU6-239P, SMAD2, ENSG00000226944,
RNY1P3, ENSG00000242142, AC026803.1, COX5A, AC091231.1, MIR300, STRADB, SDR9C7, SUN1, MCRIP2P2, RPL21P64, FAM50A, ENSG00000219992, NAGA, UBN2, AC011450.1, LINC01757, APPL1, RFX6, ARHGEF7-AS2, CTSD, ENSG00000258829, LOC101927164, CARD8-AS1, EFCAB6,
RNU6-1263P, GALT, AP000777.2, REC8, RN7SL551P, HDAC10, ZNF398, AC012322.1, ENSG00000269038, GPSM3, RNY3P11, ENSG00000259389, TSSK5P, LINC02248, ENTHD1, RPL31P4, LRRC37A7P, JAK3, CIRBP, CT70, RNA5SP97, ENSG00000256465, MAGI3, TOMM20P2, LINC00857,
AL133240.1, CDH11, AC068898.1, DNAJC30, ENSG00000232080, ENSG00000274977, LLPH-DT, ENSG00000280333, RPL31P30, PRCD, EPM2A-DT, ENSG00000263709, STAM2, GTF2IRD2B, DCTN6, BECN2, KHNYN, MSANTD1, LOC124904631, CLNK, ENSG00000261680, GLUD2, AGAP6, WTAPP1, TIMM8A,
WASHC5, ENSG00000231585, AL445623.1, CSTF1, SMARCA1, EBAG9, AC022903.1, LOC102724178, TSPAN12, ENSG00000231762, LINC02125, AC233280.1, ENSG00000283557, U62317.2, ENSG00000217004, ENSG00000224232, ENSG00000232265, PRM3, AC000068.3, NHEJ1, ENSG00000231884, TMEM45B, ENSG00000228445, KDM4D, DEFB109F,
SLC22A14, ENSG00000266794, SH3BP5-AS1, SMC1B, MTMR14, ENSG00000224825, AC068413.1, IGHV3-36, ENSG00000281159, LOC124904381, ENSG00000248867, AC018511.2, ENSG00000264289, SLC35F1, TRBV27, SLC16A3, TUBGCP2, PBX4, LOC124900501, ENSG00000253845, OR4S1, RNU6-1179P, NUTF2, MAPK6, RBBP9,
OSTF1, GBP1P1, CALML4, INPPL1, LOC105375610, RPL21P53, STK24, ZFP57, DSC1, RND2, CCSER1, RRS1, RPL13P14, ENSG00000242948, ZNF274, ATP6V1E1, RNU6-1014P, MIR3153, ELAVL4, MRPS34, VNN3P, ENSG00000228897, WFDC13, ENSG00000280299, FAM131C,
AC010519.1, PSMC5, HPF1, AC104564.2, RIC8A, ENSG00000214552, ENSG00000228154, TMEM198B, RPL13A, UGT1A13P, AC091917.1, AL583803.1, ENSG00000248796, GABRA1, CCDC102B, AC017015.2, ENSG00000225720, AC126118.1, ENSG00000187536, ENSG00000231613, AC106028.4, ACTN2, IGFLR1, PYGO1, UNC45B,
DOK2, ENSG00000241673, RPS10P2, ABHD12B, LOC124900311, PSME2P3, NTNG2, PSMA7, AC008395.1, ENSG00000224309, RPL18AP14, MIR1245B, DDX4, NCCRP1, COPS5, LINC02869, TMIGD2, ENSG00000223416, ENSG00000217094, SALRNA2, ADAM20P1, GOLT1B, B3GNT6, TMEM258, AC015522.1,
ALK, NCOA2, RNU2-72P, RAB11FIP3, YTHDC1, PTGER1, AC134312.6, FMNL3, ENSG00000271421, CASC2, HOXD1, ZNF37BP, RN7SL743P, RNU6-395P, HHEX, ENSG00000196205, ST6GALNAC5, ANKS3, SLC9A2, GRM5, TXNDC16, AF213884.3, ENSG00000264189, XPR1, LOC100132078,
PDCD2P1, PAX9, DLK1, SYTL5, ENSG00000258205, ENSG00000236352, ENSG00000251614, GGH, RNU6-727P, ENSG00000233581, ENSG00000106540, ENSG00000241535, HAND1, AC005920.1, PURG, ENSG00000259686, SF1, SLMAP, U47924.1, CYTH1, ENSG00000234604, SIGLEC9, ENSG00000279989, MIR647, CAPZA2,
ENSG00000251215, OR4C16, MIR4445, PARK7, BLOC1S4, SLC39A4, AC087749.2, SCHLAP1, PCDH11X, HAGH, RADX, FBH1, LOC105373525, RCC2P4, ENSG00000249744, BRWD3, AC092118.2, ENSG00000253181, LRRC75A, VAT1L, AL596223.2, HYAL2, ENSG00000146521, PRR7, ENSG00000229827,
USP42, LINC01525, BDKRB1, ENSG00000267768, RN7SL840P, ITSN1, CERS4, AC107241.1, ENSG00000271938, ENSG00000261094, PCK2, ATP6V1FP2, CIAPIN1, MTCO2P32, AC005726.2, COMMD5P1, AC083841.3, KRT18P12, BASP1-AS1, LINC01336, SIPA1L2, ENSG00000235510, LINC00616, AP002340.1, ARHGAP42-AS1,
RNU6-1079P, TAS2R43, LPCAT2, ENSG00000233454, ENSG00000226970, ENSG00000230813, PSG2, RPL35P3, TRAIP, TMEM256, CCDC107, EDN3, MIR3912, AL136304.1, AL109811.2, AC136475.8, ENSG00000281079, ENSG00000261611, AC099677.4, ENSG00000231808, AC064871.2, DEFB133, LINC01806, IGKJ2, KRTAP16-1,
MT1G, GRIN3B, ENSG00000257520, LINC02617, ENSG00000215311, ENSG00000280675, RNA5SP260, AC119403.1, CYP17A1-AS1, SLITRK1, AC104435.2, UTP6, GARIN6, AC108066.1, AC058791.1, LSMEM1, MST1, LINC00624, RNU2-3P, DOC2A, AF038458.2, ENSG00000223539, DARS1, AP003181.1, NSD2,
PACSIN2, OTX2P2, MIR3160-1, FHAD1-AS1, LOC100422225, DDX23, LINC00355, SRP9, AC092687.2, AC112721.1, RNU6-1304P, AC006111.1, BLID, Z94721.1, LOC107985792, PEDS1, GNPAT, AC008443.4, AL137060.3, AC008406.2, ENSG00000198658, ENSG00000258627, ENSG00000258082, CDH23-AS1, EFNA2,
TBC1D13, FAM114A2, TIMM21, CD300LD, ENSG00000253555, SF3B4P1, NONO, ENSG00000258051, MIR4284, BTN3A3, AC027228.2, AP000722.1, RN7SK, ENSG00000283396, ATF6, DNAAF4, ENSG00000258500, AC108868.2, PGLYRP3, LINC01072, ENSG00000261612, TRAJ19, RPS25, GMPPA, ENSG00000237298,
S100A5, RPS4XP14, TUBB2A, ENSG00000250801, HOXA11, ENSG00000254119, ENSG00000270578, C8orf49, ENSG00000277718, SLC5A11, DIAPH2, THBS3-AS1, AC117944.1, CXorf66, PNRC1-DT, AL592146.1, AC022306.2, MTSS2, PTPRQ, HNRNPR, USH2A-AS2, NPHP3-AS1, ENSG00000220848, AC093281.1, ACO1,
ENSG00000280140, MT-TL1, ENSG00000126861, ING4, FFAR2, CCDC192, TTYH1, SMARCE1, AKR1C6P, LINC01142, CFAP95, ENSG00000232065, AC108681.1, LOC102723896, TBC1D2, ENSG00000226693, AC008687.3, ZNF544, AP2B1P1, CHCHD3, SLC22A4, ZSCAN29, STRIP1, RNA5SP147, DCAF10,
GGA3, ADAM11, AC104365.3, TAFA5, ENSG00000270356, ACAA2, TTLL6, GMDS, AC123595.1, ENSG00000279589, ENSG00000273988, ENSG00000181135, REG3G, FILIP1, RERG-AS1, AC100836.1, CD5L, RNU6-139P, AL513523.4, ENSG00000278865, AL162384.1, AC108025.1, ENSG00000244720, CENATAC, VTI1A,
RNU6-31P, TPM3P9, AC005625.1, OR8H2, RNA5SP422, LOC100422418, TRIAP1, ENSG00000259838, MAP7D1, SNORD3E, NCK2, RNU6-1106P, TERLR1, SLC22A1, CDKN2B-AS1, TRD-AS1, ENSG00000257342, TRAPPC2, MIR320A, AL596442.2, LOC124903639, ENSG00000280295, FGF23, ENSG00000256769, SLCO1A2,
AC022784.2, RNU6-576P, LOC124900203, ENSG00000237402, ENSG00000278205, OLFML1, LRRTM4, POLR1F, ENSG00000254450, ENSG00000251012, RNU6-873P, RN7SL228P, RNU2-17P, LHX8, BX005019.1, ENSG00000227163, CARS2, AC007922.1, GEMIN8, AC135388.1, RPL7P6, CERCAM, SNORA54, AC129492.2, ENSG00000251304,
RN7SL575P, NPM1P40, COPS6, ENSG00000279302, ENSG00000260186, PFPLP, LPP-AS2, PLXNA4, MIR921, ENSG00000267661, SLC25A52, ENSG00000283408, EIF5AP2, RNU6-643P, ENSG00000258461, AC068385.1, ACP4, MICU1, MIR4518, AC106795.2, ENSG00000253120, ENSG00000256420, BRF2, AC117465.1, ENSG00000258645,
ENSG00000266050, TMEM17, SPATA3, RAP2B, RPL7AP5, MIR4531, STARD4-AS1, BICD2, CLK3, LOC442225, DCTN1-AS1, WSCD1, RPL7P7, BPIFA4P, IGLV3-19, LARP7, TMPPE, LARP1, LINC02265, ENSG00000260209, 5S_rRNA, L3MBTL4, UBE2N, ARHGEF4-AS1, ENSG00000272981,
RN7SKP111, TRDD2, AASS, KRT78, TRBV5-6, ENSG00000229749, NDFIP2, ZSWIM7, TAC1, TMEM50A, PRKX, ENSG00000234678, AC017076.1, ENSG00000245281, WDR82, ENSG00000277311, ENSG00000274310, LINC01444, BBS2, AL592431.1, RNU6-885P, ENSG00000280239, ENSG00000237990, PABIR3, ENSG00000232098,
ACAP1, PTTG1IP, LINC02623, IGLV2-14, ENSG00000254150, ATP2B1-AS1, RHOBTB3, AC092138.2, AL591643.1, OTOL1, ENSG00000229652, C11orf58, OSTC, ENSG00000233377, CD24, FYTTD1, GNE, ENSG00000228481, SFSWAP, WWC2-AS2, SETP11, AL157832.2, CAND2, PEBP1, LRP5,
RNA5SP366, MIR7159, RPL6P24, MYO5C, ENSG00000247228, CFAP97D1, LOC105372971, AL606491.1, VENTXP1, TIMM50, AP001189.3, ELOCP4, CYP1B1, RARB, G0S2, LOC105369147, LOC124905069, SLC25A34, RNU6-531P, AC018541.1, FAM197Y6, DUS4L, RETNLB, RNVU1-2, SLC6A6,
PHF14, AC009163.7, TOMM20P3, LOC100421201, DHRS3, ENSG00000258674, ENSG00000268361, DCX, RPL31P15, NPC1, TRAV1-1, PDXDC1, ENSG00000283052, TM9SF1, NDUFC2, RPL9P14, AC097641.2, RFNG, LINC02669, RNA5SP94, RPL21P12, POLE2, GPATCH3, ENSG00000270919, PKN2-AS1,
RDH10, TEX46, IGKV3-11, RPS19P6, RPP14, ENSG00000243295, CDCA7L, RN7SKP288, RN7SKP114, MRGPRX1, TLE7, WBP11P1, ACAP2, TASP1, ADGRG5, ENSG00000251630, ENSG00000232885, SLC22A3, P2RY14, ENSG00000267194, RNU6-257P, MIR550A1, LRRC37A6P, ENSG00000275784, ENSG00000204529,
VDAC2, AL512310.9, RN7SKP218, SORCS1, RNU6-862P, TACR3, KLF2P4, PRADX, ENSG00000215720, LCE3D, SNORA16B, ENSG00000199420, PAQR4, ENSG00000229186, LOC124900498, DGKI, EIF2A, MIR617, SOX21-AS1, MIR4446, ENSG00000238058, ENSG00000274798, ENSG00000236571, TTLL13, KRT2,
KRT18P27, ENSG00000251322, GSE1, KPNB1, ENSG00000203362, TMEM78, SNORD41, SEPTIN4-AS1, ANKRD40CL, TSACC, AC010328.1, FUT3, LOC100420531, ENSG00000233703, AL049648.1, ENSG00000227910, KCNA2, PRRX1, THRAP3, AC120498.8, ENSG00000273299, KCNJ13, LINC02958, ENSG00000232950, CD163,
IGSF23, AGFG1, CSNK1D, ENSG00000254733, AC097372.1, AC006441.3, ENSG00000229289, ENSG00000279833, ENSG00000242041, ENSG00000236869, AC006441.4, TYSND1, ENSG00000235822, RFPL3S, HIPK4, ENSG00000282950, SCNN1G, ENSG00000262001, AC114781.2, HSPD1, ATOX1, DEDD, AL109945.1, IQCF5-AS1, LPAR4,
PRICKLE2, ENSG00000265758, LINC02539, LOC124903037, ENSG00000232059, SHLD3, ENSG00000236054, ENSG00000235491, AL162464.1, STYX, RN7SL643P, DRP2, ENSG00000224505, TPP1, ECI2-DT, LOC105371508, GNA13, LINC02055, ZNF24, ENSG00000236355, OTULIN-DT, ARMCX6, DOCK11, ENSG00000229407, EGF,
LOC124902333, SNORD1C, PLAAT3, NDUFAB1, ENSG00000226658, CKAP2-DT, MIR1295A, ENSG00000266256, SLC25A11, GDF6, H2AJ, ENSG00000275201, ENSG00000265008, SLCO1B3, ENSG00000279507, AC008743.1, SMIM36, AC008738.5, TTC23, RN7SL317P, GPC2, ASAP3, AC105389.1, H2AC21, ADPRHL1,
PREB, LOC124900240, ENSG00000182625, MIR3173, CUTA, HPR, AC132803.1, AC091544.4, LINC02902, AP1S3, SSH2, LINC01864, EBI3, LOC647132, PRKD3, ENSG00000216657, ZNF483, ENSG00000119660, OTUD6B, TTC39A, TMEM161B, PLCD4, ENSG00000237279, PSEN2, USP24,
ENSG00000204196, UBXN7, ATP6V1G2-DDX39B, RNU6-946P, C10orf71, FUS, ARV1, ENSG00000251299, ORC1, B4GALT4-AS1, MTCO2P12, AIRN, PES1, SNORD14D, TUBBP6, MYZAP, ANXA5, AC011477.2, CAT, ENSG00000272237, ENSG00000213277, AP000879.2, RNA5S13, RN7SL294P, RAB26,
MYCN, COX6A1P6, ZNF510, ENSG00000237264, ENSG00000270321, NGEF, LOC107986453, RNU6-1061P, HCG20, AC016590.2, AC009133.4, SPATA6L, ENSG00000280744, ENSG00000257225, RNA5SP364, AC021739.5, DCAF15, VTA1, ENSG00000258474, ENSG00000263450, AGBL4-AS1, TMCO6, HNRNPA1P42, TMED9, RNU6-832P,
RPL11, SLC4A10, LOC100996437, RNY3, AL353699.1, KIAA0408, ENO3, CLTCL1, STK39, TTC24, GALNTL5, PRANCR, ENSG00000283553, TRAF6, AL136359.1, UGT1A7, PLK4, AZIN1, UTRN, FAM193A, AC007679.1, PROKR2, ARMCX5-GPRASP2, ELAVL1, NFASC,
BMP8A, ENSG00000272721, CHST3, KLHL25, MYL6, AC012150.2, EPS15-AS1, PLEKHB1, TMSB15B, LINC01566, IZUMO2, PACRG-AS1, ENSG00000232815, KCNQ1OT1, RPL35AP26, ENSG00000232807, ARHGEF10, PPIAP93, ENSG00000205414, AL021393.1, Z98259.1, AC010207.1, ZNF41, ZNF32, SUSD1,
ENSG00000279162, AP001595.1, ENSG00000259854, MAF, SCCPDH, DHCR24, C9orf85, APOA2, ENSG00000234821, RPL5P5, RFX2-AS1, AMZ2P2, IGHD6-19, ENSG00000279536, AL138962.1, ENSG00000262708, BHMT2, ENSG00000240052, FCN3, ENSG00000223599, PITRM1-AS1, LOC124906378, TEFM, CDC34, NDNF,
DEFB129, ZNF567, ENSG00000259238, LYZL4, DCAKD, AGAP1, SMC6, TNIK, ENSG00000217330, GSTO2, CREG2, ENSG00000215900, MIR6813, AL035420.2, AC005342.2, FZD2, GUCA2A, POLR1C, ENSG00000231328, WNT10B, ENSG00000213076, ENSG00000219368, ENSG00000237082, CMPK1, RPS21,
AP000944.1, RN7SL619P, CLEC12B, ENSG00000233216, ENSG00000213786, ZMYM3, ENSG00000279721, GTF2A2, AC097173.2, SV2A, ENSG00000244119, MAP3K15, ENSG00000259738, ENSG00000233047, ENSG00000258225, GATAD1, PRELID3BP5, SLC75A1, ENSG00000206702, TUB, AC027682.3, ENSG00000247699, HNRNPA3P14, LINC01474, PLD3,
PRMT1, LINC00690, AC079866.2, ASCC2, SLC26A11, PKD1P6, ARMCX1, NWD2, ENSG00000237947, HS3ST6, RNA5SP55, ENSG00000253707, EEF1GP6, NRIP3, RPS27P22, SRFBP1, MIR933, PGBD5, ENSG00000235790, ENSG00000240634, LINC00113, ENSG00000187481, LINC00323, ENSG00000279637, ENSG00000256353,
LRRC20, RPL7P52, LOC124900554, JDP2, LOC124900175, IPO8P1, ENSG00000259287, ABRA, ENSG00000230955, NOBOX, PRPS2, AC010634.1, RPS26P59, RNA5SP439, SNRPGP19, LOC644909, AC005332.6, RPL31P49, LINC03234, STXBP2, KDM5C, PTDSS2, AP003071.3, AF064858.3, ENSG00000203416,
C16orf86, CXCL6, CCDC34, AL020997.2, ENSG00000230022, ENSG00000261614, STRIP2, OOSP1P1, ENSG00000235181, RNU6-82P, PDHA2, AK5, WDR59, AC108449.2, KCNK6, MED8, HNRNPL, GALNT17, SYS1, CLPS, EPB42, ENSG00000244627, ENSG00000258503, ADGRG2, ENSG00000279907,
ENSG00000283590, CEBPA-DT, LINC00469, MIR1289-2, ENSG00000258401, SOWAHA, ENSG00000254583, TACR1-AS1, MIR6503, RN7SL630P, ENSG00000231150, ZNF29P, RBM12, LINC02538, RMDN1, ENSG00000281657, MBNL2, HNRNPKP3, PPP1R3A, ADGRA1, ADK, ENSG00000225165, AC009081.1, ENSG00000255088, NGDN,
SOWAHD, ENSG00000256282, ENSG00000279557, LOC124900521, NT5C2, GMFB, LOC100420336, LINC00941, AC008608.2, ENSG00000237939, SARAF, AC010451.2, RAB10, AC009269.3, RNU6-509P, ENSG00000225253, RNU6-254P, ENSG00000220804, ENSG00000239539, PTEN, AC026401.2, TRGV5P, ENSG00000270897, RPTOR, NBDY,
RN7SL688P, MSLN, MT-ATP6, SFR1, CASP4LP, AC004702.1, FICD, ARL4A, SFXN5, HOXD4, DACH1, MNMIP1, FAR2, SCARF1, ENSG00000242314, KMT5AP2, RNU6-1105P, SS18, KRTDAP, RNU6-251P, ENSG00000279106, RNU4-49P, ZCCHC2, AC016751.2, LINGO1-AS1,
OLFM1, CATIP, AC067751.1, AL078581.4, MINDY4B, RNU6-1213P, ENSG00000254178, LYRM9, ZNF562, AC004492.1, ENSG00000255749, CYP4A27P, THBS4, ZNF516-DT, PIWIL4, POLE4, SNORD1A, SDR42E2, CCNA2, ENSG00000224365, ENSG00000251333, AC068724.1, MIR4734, UBE2V1P4, CACTIN,
ENSG00000230306, IGHVIII-5-2, RRP9, HNRNPUL2-BSCL2, ZNF722, CD99P1, ENSG00000236440, UBE2G2, ENSG00000249282, ENSG00000258168, NPM1P52, ETV6, AC018755.4, AC027682.4, NUDT21, AP001029.1, ZNF385A, DBX2, RNU6-174P, CYP51A1-AS1, ENSG00000237728, LOC402229, LOC105376292, ENSG00000279137, AL162727.1,
FOXP4-AS1, LRRC74A, ENSG00000259244, RN7SL44P, AL441943.2, C8orf90, KRAS, ENSG00000176923, MRAP-AS1, TREH, LOC112268136, AC022087.1, PLGRKT, SNORD48, ERVK3-1, CTH, ENSG00000180105, NCSTNP1, OR7E111FP, ENSG00000232722, RPL30P1, AC012409.1, ENSG00000141979, ENSG00000265061, ASB13,
LINC01794, ENSG00000279039, LINC01737, ZNF746, ENSG00000215223, ENSG00000256566, FXNP2, KRTAP10-5, RNF34, AIDA, CRYBA4, RPS21P6, HIGD2A, AGPAT1, NSMAF, ENSG00000248347, AC008731.1, TROAP, ENSG00000274051, APPBP2, NHLH1, RPLP0P5, ENSG00000231123, MIR5705, ENSG00000221081,
RNU6-658P, STAMBP, ENSG00000229093, TM2D1, RPS27P30, AC025575.1, LINC01387, RNU7-27P, PUDP, NOA1, AC087280.2, RPL32P22, LOC105376314, AC092802.2, LINC02550, ENSG00000261575, CLU, WTAP, SLC35E3, WNT5B, LOC124900490, IGLV4-3, DNAJC19P4, HMCES, ENSG00000264029,
ENSG00000232063, FBXO7, OR10G4, UNC119, AC072039.2, ENSG00000223624, ZSCAN2, IL17F, RPS15AP12, RNA5SP462, RNA5SP333, CERS2, RN7SL166P, ENSG00000213236, RNU6-952P, RNA5SP242, CD2AP, ENSG00000260081, RNU7-23P, MAGOHB, RNU6-477P, AL583839.1, ENSG00000175779, LINC00460, PCDHGB3,
ZNF236-DT, AC015802.1, ENSG00000225365, ENPP3, ENSG00000261332, CLRN1, ENSG00000167807, ENSG00000254687, PKHD1, GCSIR, MIR8089, TAS1R3, MED12L, AC011445.2, RNU7-171P, ATG16L2, GOLGA7, ENSG00000231991, CEP95, AC105275.1, EID3, FBXO40, ENSG00000280353, ENSG00000279530, ENSG00000239435,
UBE2NL, ENSG00000224094, AC092422.1, IFT25, AC024575.1, GADD45GIP1, PFDN4P3, FPGT-TNNI3K, MAGEA4-AS1, ENSG00000180389, STX4, GSX2, CHST10, ENSG00000281613, AC068189.1, RIPK4, ENSG00000259286, ZFYVE9, TSTD2, ENSG00000256148, SNORA58B, ENSG00000271027, ENSG00000267706, BBLN, ENSG00000230046,
RPL35P1, AC005899.5, ATP5MGP7, ZNF143, AC004803.1, OR5AN1, PRDM10-DT, LINC02951, ENSG00000125385, KRT18P22, AC018607.1, SNORA38, SNORA40B, CCDC158, ZDHHC12, ENSG00000258773, AL359317.1, ENSG00000283412, MVB12A, ELF4, LOC105377198, ENSG00000253224, KCTD5, TCHP, SLC2A4RG,
PCBP1-AS1, CDKL1, ENSG00000258704, EPAS1, SWT1, ANKRD62, CFH, RGS5-AS1, CLTRN, ITGB1, ENSG00000257514, ENSG00000235182, CBARP, AL451164.1, ENSG00000267592, ZNF429, RPS3AP49, ENSG00000254851, ENPP5, ENSG00000279881, CNKSR2, KRT18P56, AC009063.1, MOSMO, ENSG00000223476,
KYNU, ROBO1, KLHL17, SELENON, ENSG00000251593, DUX4L32, ENSG00000270160, DENND4C, SCOC, OR52P2P, FOXD2-AS1, ECT2L, CTCF, AC244453.3, P2RY13, ENSG00000259039, PLPP7, NCAPGP2, FLJ38576, LINC01709, AP001020.3, RPL7AP12, AC012531.1, AC099786.3, IGHD2-21,
TEKT1, ENSG00000258387, MIR106AHG, LOC124900202, ENSG00000240813, AC131971.1, GZMK, RAB4A-AS1, IGHVII-44-2, RNU7-70P, AC122707.1, AC027808.2, GRK3-AS1, AC087164.1, ELANE, ENSG00000235338, ENSG00000272888, SEC61B, ENSG00000278582, HOXD8, TGOLN2, PDLIM7, ANKRD20A11P, PRKCH, GP9,
HSPB8, MIR7973-1, CLEC7A, PTGFR, CCK, PAK1IP1, AC032019.1, ANP32B, ENSG00000230882, AC007220.1, RNU6-1199P, GOLGA8M, AC068768.1, RNU6-669P, MIR3129, APBB1, MIR196A2, OCA2, DNAAF11, MELTF, SH2B1, GPANK1, RXFP1, CCNI2, MIR4540,
NTRK2, ENSG00000267517, ENSG00000228215, DRC11L, LHFPL2, H1-10, ENSG00000232212, MIR6815, MIR8054, BNIP3P38, ENSG00000258777, AC010463.3, LINC02287, AL356124.2, AC104695.4, SNORA24, ENSG00000253817, AKAP12, PSPC1, ENSG00000240755, NCOR1, AC027288.1, SNORD45A, RNA5SP344, KLK3,
USP7-AS1, RAB44, ENSG00000261232, ENSG00000250114, ILF2, HRH3, NCBP3, ENSG00000279488, UBE2L3, AC103925.1, MIR873, ENSG00000233509, LOC101929021, DARS1-AS1, ENSG00000228683, AC093458.1, RNU6-363P, UCN, ENSG00000235043, GRAMD4, CHMP5, RNU6-46P, CCN6, LINC02102, UXT,
ENSG00000226863, AC023310.4, MAGEA12, MEIS2, NPHS2, GGCT, PTCD2, ENSG00000267153, PTGES2, MIR6737, BHLHA15, RPS17P7, HERPUD2-AS1, GUSBP12, RAB3IP, CYP2J2, LINC02670, RPL13AP22, EPHA2, RNU6-617P, ENSG00000234026, RBM26, ENSG00000267532, IGHMBP2, TSPAN10,
ENSG00000259685, AL357936.1, PRPS1L1, GPD1L, ENSG00000277655, AC239868.3, ZNF3, PPP3CC, AC097451.1, ENSG00000256594, TMEM30A-DT, SNX7, ENSG00000223791, AL022313.4, RPS15P5, LINC02356, RNVU1-2A, AC108002.1, ENSG00000234228, TMEM238, CXCR2, ENSG00000218536, ENSG00000271606, ZDHHC20P1, ENSG00000243981,
ACIN1, HOXC9, ENSG00000223746, GREB1, LINC02371, ARMC6, ENSG00000241146, MIR155HG, ENSG00000251317, POLR1HASP, ENSG00000257599, ENSG00000237585, IRF9, ENSG00000283138, AC068790.3, CYP11B2, BPIFC, TFAP2D, AC010336.6, AC092140.2, ENSG00000254010, KCNK16, GPR82, SOCS3, PTCD3,
ENSG00000178130, GALNT4, DAPK1, AL157904.1, ENSG00000206549, CLPP, CCDC174, TTC4P1, PROSER3, DCAF4, PDLIM1P2, RPSAP49, PIGPP4, NIFKP8, CWC25, DPPA4, AC023469.1, ENSG00000256028, KIF3AP1, ENSG00000271810, ENSG00000230337, TRDV2, ENSG00000172186, G2E3, AL121823.1,
SLC35A2, SKOR2, AC090774.2, RN7SL754P, QARS1, ENSG00000265316, STK11, JPH4, RPS15AP29, RNA5SP431, RPL37P19, ENSG00000224550, PLCG1, RHOT1, AC110285.2, AC022558.1, C9orf40, ENSG00000200198, ENSG00000259753, AL357514.1, MIR4436A, LOC124903233, ENSG00000236963, ING1, LHX4
